neuron projection regeneration (GO:0031102)
Mus musculus, miEAA, GO Annotations indirect mature

microRNAs (18):
mmu-miR-324-3p mmu-miR-363-5p mmu-miR-9-5p mmu-miR-329-3p mmu-miR-3058-5p mmu-miR-297a-5p mmu-miR-3064-3p mmu-miR-362-3p mmu-miR-693-5p mmu-miR-665-3p mmu-miR-15a-5p mmu-miR-149-5p mmu-miR-26a-5p mmu-miR-17-5p mmu-miR-3473c mmu-miR-466i-3p mmu-miR-30e-5p mmu-miR-1952
